microRNA set: RBM25
Species: Homo sapiens
Database: miEAA, NPInter mature

microRNAs (160):
hsa-miR-101-3p, hsa-miR-103a-2-5p, hsa-miR-106a-3p, hsa-miR-106b-3p, hsa-miR-1206, hsa-miR-1224-3p, hsa-miR-124-3p, hsa-miR-1272, hsa-miR-1276, hsa-miR-1283, hsa-miR-1284, hsa-miR-1289, hsa-miR-129-5p, hsa-miR-1293, hsa-miR-130a-3p, hsa-miR-130b-3p, hsa-miR-1322, hsa-miR-138-2-3p, hsa-miR-142-3p, hsa-miR-144-3p, hsa-miR-146a-3p, hsa-miR-146b-5p, hsa-miR-148a-3p, hsa-miR-148b-3p, hsa-miR-152-3p,
hsa-miR-154-3p, hsa-miR-155-3p, hsa-miR-15b-5p, hsa-miR-16-2-3p, hsa-miR-17-3p, hsa-miR-181d-5p, hsa-miR-186-3p, hsa-miR-187-3p, hsa-miR-1915-3p, hsa-miR-195-3p, hsa-miR-196a-3p, hsa-miR-196b-3p, hsa-miR-19a-3p, hsa-miR-19b-1-5p, hsa-miR-200b-5p, hsa-miR-200c-3p, hsa-miR-203a-3p, hsa-miR-205-3p, hsa-miR-20a-3p, hsa-miR-20b-3p, hsa-miR-2110, hsa-miR-2114-3p, hsa-miR-214-3p, hsa-miR-217-5p, hsa-miR-218-1-3p,
hsa-miR-219a-5p, hsa-miR-2276-3p, hsa-miR-2355-5p, hsa-miR-23a-3p, hsa-miR-23b-3p, hsa-miR-23c, hsa-miR-27b-3p, hsa-miR-28-3p, hsa-miR-298, hsa-miR-300, hsa-miR-301a-3p, hsa-miR-301b-3p, hsa-miR-302a-3p, hsa-miR-302b-3p, hsa-miR-302c-3p, hsa-miR-302d-3p, hsa-miR-302e, hsa-miR-3065-3p, hsa-miR-3125, hsa-miR-3131, hsa-miR-3145-3p, hsa-miR-3150a-3p, hsa-miR-3175, hsa-miR-3198, hsa-miR-337-3p,
hsa-miR-338-3p, hsa-miR-340-3p, hsa-miR-340-5p, hsa-miR-34a-3p, hsa-miR-3666, hsa-miR-369-3p, hsa-miR-372-3p, hsa-miR-373-3p, hsa-miR-375-3p, hsa-miR-381-3p, hsa-miR-382-5p, hsa-miR-409-3p, hsa-miR-424-5p, hsa-miR-4259, hsa-miR-4260, hsa-miR-4261, hsa-miR-4275, hsa-miR-4282, hsa-miR-429, hsa-miR-4291, hsa-miR-4294, hsa-miR-4295, hsa-miR-4299, hsa-miR-4309, hsa-miR-4311,
hsa-miR-4326, hsa-miR-433-3p, hsa-miR-4458, hsa-miR-4500, hsa-miR-450b-3p, hsa-miR-454-3p, hsa-miR-455-3p, hsa-miR-4782-5p, hsa-miR-485-3p, hsa-miR-486-3p, hsa-miR-488-3p, hsa-miR-491-3p, hsa-miR-493-3p, hsa-miR-494-3p, hsa-miR-495-3p, hsa-miR-513b-5p, hsa-miR-518a-3p, hsa-miR-519a-3p, hsa-miR-519b-3p, hsa-miR-519c-3p, hsa-miR-519d-3p, hsa-miR-520a-3p, hsa-miR-520b-3p, hsa-miR-520c-3p, hsa-miR-520d-3p,
hsa-miR-520e-3p, hsa-miR-524-3p, hsa-miR-526b-3p, hsa-miR-527, hsa-miR-541-3p, hsa-miR-544a, hsa-miR-545-3p, hsa-miR-548p, hsa-miR-551b-3p, hsa-miR-5590-3p, hsa-miR-5688, hsa-miR-582-3p, hsa-miR-583, hsa-miR-586, hsa-miR-589-3p, hsa-miR-608, hsa-miR-611, hsa-miR-619-3p, hsa-miR-633, hsa-miR-655-3p, hsa-miR-659-3p, hsa-miR-665, hsa-miR-670-5p, hsa-miR-7-1-3p, hsa-miR-7-2-3p,
hsa-miR-7153-5p, hsa-miR-758-3p, hsa-miR-761, hsa-miR-770-5p, hsa-miR-877-3p, hsa-miR-889-3p, hsa-miR-922, hsa-miR-924, hsa-miR-93-3p, hsa-miR-939-5p
